GO term: exon-exon junction complex disassembly
Species: Bos taurus
Database: Gene Ontology annotations
Description: The disaggregation of an exon-exon junction complex into its constituent components.
Identifier: GO:1903259
Synonyms: EJC disassembly
Parent terms: is a protein-containing complex disassembly
Aspect: biological process
Evidence codes: IBA biological aspect of ancestor; IEA electronic annotation

Genes annotated directly (2):
- PYM1 (PYM homolog 1, exon junction complex associated factor): involved in, IEA; IBA
- A0AAA9RYL9: involved in, IEA
